Organism: Homo sapiens
Source: Harmonizome dataset Allen Brain Atlas Prenatal Human Brain Tissue Gene Expression Profiles
Set type: tissue
Association: gene-tissue associations by differential expression of gene across tissues
Measurement: gene expression by microarray

High expression (1643):
CCNJ, NAT8B, OR10G8, IL1RAPL2, ZNF304, LOC100132356, TMCO1, RMP64, BLOC1S6, SIRPD, DUSP11, RBM4B, ZNF281, ZFP69B, DDX50, POC5, TBPL1, ZNF107, TEX101, ELAVL4, ARRDC4, EPC2, ERCC6, GOLGA7, MTSS1,
KLHL7, ZNF773, LSP1, ZNF133, AKAP5, MRPS22, ARRDC3, ZBTB8B, ZNF547, ZC3H12C, H4C11, PDCD7, EPN3, ZCCHC8, LRCH2, LCMT2, SF3B6, CAPN11, HUS1, BIRC2, ZNF829, FBXL20, SLCO5A1, STX7, H2AC16,
SCML1, H4C12, EXOG, ZNF132, USPL1, MAP3K2, MTRF1L, CCDC59, ZNF583, RALB, SET, PWWP2A, ZNF416, ZNF302, ZNF337, DAPK1, YTHDC1, ZNF252P-AS1, MTHFSD, SNAP29, CNTN5, HAUS1, SLC25A29, LOC401805, CUL4B,
ZFP82, NOL11, THAP2, FASTKD5, CNOT7, TXNDC16, OR2AK2, ATF5, LTN1, PCDHA13, KYAT3, ADPGK, ZNF709, ZNF439, DCD, MESTIT1, LOC401052, PTPRR, ZNF256, ARSH, COA6, OSGEPL1, FAM9B, LIX1L, DDX6,
FBXL5, EYS, EPB41L4A-AS2, WDFY1, CMTR2, SREK1IP1, DCP1A, TET2, LOC100130987, BET1, H4C7, THAP6, ZNF440, ZNF222, CNBP, ABCA11P, TUT7, ACKR2, H2AC15, ZNF519, SLAIN1, CCDC142, MED30, H4C14, C18ORF21,
MPLKIP, BTRC, TRIM13, ZNF733P, ZNF154, ZNF492, S100P, ZNF558, YIPF5, ZSCAN26, BEST1, IP6K1, H4C6, SYT14, H2AC12, THOC3, PCDHB18P, USP47, LOC401098, CDK5R1, TRIP11, SYT8, CHMP5, FRAT2, POLR3B,
LOC100289026, ZNF383, TREH, EPHA5, BRIX1, BOD1L2, ATOSA, RBM18, N4BP2L2, ZNF254, RIPOR2, ZNF799, CCNT2, RIC8B, PAIP2, SCML2, SETD5, APH1A, PCDHGB7, BOD1, CARD14, POLR2K, H4C8, ZNF84, MLLT11,
MAGEA1, EXOC3-AS1, ETNK1, EDC3, FRAT1, EIF5, PAPOLA, ARL2BP, SORCS3, RBM12B, POLR2M, C11orf58, SIRT4, ACER2, ZNF273, CCDC73, PLRG1, OTUD3, ALDH18A1, CHMP1B, SPATA9, CCDC126, LSM6, ZNF681, ACP1,
ABI1, LOC646548, CCDC88A, LGALS12, PDE3B, SH3YL1, SYF2, GPR19, ZNF491, ZNF550, ZBED8L, H2AC25, SLC14A1, UBTD2, ZNF791, SEC61G, LHFPL1, ATP5PF, SMARCAD1, VSTM2A, ZNF585B, SUPT16H, ZNF568, HDAC2, H3C15,
MPHOSPH9, ZNF502, BCCIP, LOC399900, ASF1A, ERLEC1, TFAM, ZNF223, SPMAP1, OR10G7, C18orf54, SCRT2, WASHC4, DDX3X, PYROXD1, RAP2C, NUP160, ZNF230, SP8, SNX29P2, HNRNPLL, KIAA1586, ZNF688, USP24, MED6,
ZNF26, ZNF680, SVBP, MRPL43, LOC728613, GTF3C4, TAF1A, ERH, MTERF3, ESCO1, WDR33, TVP23C, H2AC8, PFN2, NBPF22P, DCX, ATP7A, DCUN1D4, SART3, MBIP, SERPINB10, SPTY2D1, TCEA1, ADPRM, FASTKD3,
TOMM5, LRRC8B, ZNF552, DPM1, GTF2H1, TSN, TMTC4, H3C11, ZNF713, UGT2B11, MFAP3, LRP5L, TMEM81, CHST11, RSBN1L, SNRPB2, ZFP1, ZDHHC20, EPG5, NPAT, CELF2, METAP2, SLU7, H3C13, IL19,
ITCH, ROBO1, CHD2, LINC00847, MEX3B, CRIPTO3, ZNF430, MAB21L2, MACF1, CLPX, ZNF300P1, TMEM245, LBH, BCL2L2, ARHGEF35, RPL35A, ZNF34, ANP32CP, MRPL22, HSPA1L, AKIRIN2, ZNF397, KERA, CEP72, TEX19,
XPO1, SOX2-OT, APIP, FZD6, LGALS4, EI24, PCDHGA7, THOC1, USP33, ASB8, CRBN, ZNF626, CPSF4L, MOSPD1, ZBTB48, CAPN5, HDAC8, MIR124-1HG, OTOP2, RRP15, HMGN4, MAGEE2, TDP2, ZNF197, ZBTB6,
BEND5, FAM222A, BCL11B, JAGN1, FOXN1, ZC3H7B, MARCO, FAM223A, ZNF100, AGAP9, STK4, MRPL21, PCMTD1, ZNF493, ZKSCAN7, ZNF644, RIMKLA, H3-5, SOCS4, CAB39L, TXNDC15, STAG1, SLC2A14, MMADHC, ZBTB33,
KIRREL3-AS3, PLA2G2E, DNMT3A, PPIL3, DNAJC8, ZNF442, LOC100133299, TPRKB, GTF2B, RNASE10, GABPA, NTN4, XPO4, AKAP9, ANP32D, CHD1, ZNF625, ZNF596, CCDC66, CCNL1, RAMAC, VGLL4, ATP5MC2, STMP1, GTSF1,
MAD2L2, PRSS8, ARL4C, PCDHB8, LOC389765, H3-3B, HIRIP3, LOC220729, ZNF565, STX8, SAP18, MED17, CLK1, NUP54, ZNF350, UHMK1, ALKBH3, LINC00471, MEGF9, SPG21, ZNF800, LOC100127886, TSC22D1, COG3, HLTF,
RNF6, LOC100128416, NAA25, RNF181, ZNF189, TMLHE, C5orf15, AIMP1, KCNJ3, TMEM59, POLR2B, WDCP, CCSER1, UBR1, LEPROTL1, ZNF536, MTRR, SIAH1, DNAJC5B, NRSN1, ZNF845, CEP97, C10orf55, CSTF1, TMSB15B,
RIMOC1, POLR3A, EAPP, SENP8, MTX3, HM13, MTF2, GRPEL2, ZSCAN10, CILK1, EDRF1, SNRPCP2, MGC16142, DNAJB9, CNOT2, ALG10B, TMEM14B, COX19, PLS3, MIMS1, MINPP1, ZNF525, H2BC8, CNOT8, PLAC1,
LOC401777, C16orf95, USP38, ORMDL1, DMTF1, MDN1, MIA2, WDR26, BMS1P1, LOC643438, IER3IP1, PARD6G, DFFB, MRPL39, MYOM1, MED4, WAC, SNRPE, H2BC3, SENP1, UGT2B28, ZNF460, ANP32AP1, H2AC21, CACNB4,
TRIAP1, FAM221A, ECT2L, HP1BP3, UGT2B17, MTRF1, CSTF2, UBE2D3, YPLR6490, C3orf38, DNM2, MCCC1, SMDT1, TIMM10, TRIM33, PARGP1, MXI1, PCDHA9, ZNF776, LOC727820, FBXL3, ZFYVE16, NCBP3, TDG, ZNF510,
ATG12, NTN3, SPAST, MUL1, PLEKHF2, ZNF182, BTF3L4, SCYL2, SMIM19, MORC3, PCDHB11, MACROH2A2, OSER1, YAE1, CHD9, ZNF407, DUSP19, DSC1, ZBTB12, ZNF12, OIP5-AS1, MOB4, C18orf32, CNR1, HMBOX1,
PCDHGB5, ZC3H6, ATG4A, CREBRF, ABHD6, PEX12, ZNF516, CPLANE2, SUMO2, VPS26A, CCDC71, LAMTOR5, PRPF38B, MAX, TNFRSF6B, CEP20, LPCAT1, CRNKL1, KRT6C, LCOR, ATP6V1G1, LAG3, ZMYM6, PPP6C, SLF2,
SRSF3, PROSER1, PUM2, PUM3, CYP2D6, RNASE7, LEMD2, RPRD2, ARSF, CETN3, PIP5K1B, LOC100289230, TEX15, CSPP1, HNRNPCL1, DSG1, GPALPP1, DIS3, AFM, TIGD6, MLXIP, AP1S2, ZNF75A, H2AC1, COA5,
HNRNPH1, LOC653513, EIF2S3, PHF5A, WWP1, ZNF143, AFF4, KBTBD7, PSMA2, SRSF4, ZNF92, ATAD1, YIPF7, ZNF542P, TULP3, GALP, CAPZA1, CCNG2, OR6C75, ABT1, AOC2, UBE2D1, MEX3A, TCERG1, ANAPC10,
FRG1, ST8SIA5, TIPRL, WDR36, TXNL4B, ZNF721, TBCK, TOGARAM1, DCAF13, COX20, ZNF181, LAMTOR3, SBNO1, LMBR1L, LINC01144, PTBP2, MIRLET7BHG, IFT54, PABPC5, RELL1, MIR100HG, ZNF137P, RBM25, PTCH1, ZNF611,
SNRPEP4, ZFR, H3C1, USP30-AS1, TMEM200C, ZNF23, SLC24A1, ARNT2, VPS45, ABCA12, COPB1, FBXW11, LOC653653, RSF1, C9orf72, CDC26, NUP188, APPL1, SLC25A21, PDE4D, RBM48, RNF122, SETMAR, RPS3A, NVL,
DET1, PIGU, CIAO2A, SRRM4, ATP6V0E2-AS1, TRAPPC2B, AGR2, MAF, LOC493754, LOC646903, OR4K1, APEX1, H4C9, ZRANB2, MCMBP, ADARB2, ZNF235, AASDH, ZNF484, BMS1P20, HIKESHI, HNRNPA3, IFIT5, SETD1B, C19orf47,
TRAF3IP3, ZNF674, ZNF555, SACS, SLC7A9, FLACC1, RAB8B, LOC283861, CCDC14, XRCC6P5, EMP1, TPGS2, NME8, LINC00671, YME1L1, MTUS1, ZNF266, KRIT1, H2AC17, ABHD13, ZNF767P, RANBP6, TSR2, ARFIP1, LINC01560,
PIGF, KATNBL1, LOC284441, LOC388692, TAS2R1, H4C5, ARID4B, TP53INP1, BRD1, LTBP3, FGD3, TIGD5, UGT2B10, DEFB118, BHLHA15, H4C13, UBXN4, HYPK, SETP10, SLC25A51P1, YTHDF1, PET100, RB1CC1, PRPF18, ARL4D,
ZNF320, ACKR3, VPS54, UGT2B7, ZNF529, KDM6A, CEBPZ, ZNF283, SRCAP, H2AC20, RIF1, SRSF2, SUCO, DEFA4, OSGEP, THAP12, CAMSAP1, TBC1D23, LRRC1, SPDYE2B, TRIM41, ATAD3B, ZNF44, RO60, SLC28A1,
GOLGA5, ZNF43, SMARCC1, TAGLN3, UTP23, MKRN2, NLN, GZMA, PRRC1, PPM1D, CCR3, TMEM45B, ASPN, UMAD1, H3C4, COX10, H3C3, MRPS30, MSL2, PCDHGB4, DHPS, CXCR4, CYTH1, ARMCX2, DSE,
PRR5-ARHGAP8, ZNF267, CALHM5, PPP1R2B, OTUB1, MTA2, UBE2D2, FRG1BP, THAP7-AS1, GOSR1, PHETA1, LOC730110, SERTAD2, LOC401913, FAM220A, NUP155, ASAH2, TAS2R30, ZNF605, THUMPD1, PATZ1, SLC30A2, DYRK1B, POLN, ATL2,
BTNL2, ANGEL2, ST13, TTN, NKAPD1, CD200, TMED2, PRKY, ARMCX1, PLN, WDR48, BCL9, KDM2A, POLR1B, CIAO2B, TMEM179, HNRNPH3, GJA3, H2AC13, PXYLP1, TBCA, SUGT1P1, ZMYM1, YIPF6, TBX18,
BTG1, SRP9, ARHGAP29, GNPDA2, CCDC82, PTMA, FNTA, VPS37A, SOX4, OR5A2, NCK1, IVNS1ABP, ARHGAP11B, OR3A3, GOSR2, MRPS18C, LINC01249, ARID2, BRWD1, ANAPC13, H3C10, SLIRP-OT1, ZBED8, TRAPPC6B, TCP11L2,
ZNF764, ASNSD1, FRYL, ATF6B, TRANK1, PRPF40A, CCP110, RPL13AP6, WNT3A, PDE4DIP, SLC9A4, ZNF343, TPBG, KIAA0319L, ARIH1, BMI1, KIAA1191, ZNF830, MYO1B, TAS2R46, ZNF506, RANBP10, GPD1, EXOSC8, ANGPT4,
GAS2, IST1, ZNF675, TCP1P3, ACE2, PHAX, GCNT2, KCNH8, ZG16B, SLC39A6, REPS2, SCGN, DYNC1I2P1, TMTC3, SLC25A51, ZNF420, IMMP1L, RICTOR, SND1-IT1, P2RY11, VEZT, SUPT7L, GAB2, RPS19, ZNF451,
NFIC, MRPL36, TAF12, TMEM128, ACVR1, CEP76, ERP27, MKRN1, NDUFB4, ADAMTSL1, ZNF10, MTMR8, RDX, NUCKS1, TRMT61B, FAF2, RESF1, H2BC18, FLJ13744, TUBE1, KLHL9, XRCC5, TSG101, PCDHB12, FAU,
PALB2, PBX2, CENPI, ZEB2, ZNF431, EEFSEC, CCDC7, OAZ2, OTULIN, RAB28, RPL17P50, OR13H1, MRPL1, PHF20L1, PHF14, DDX31, PLCG1, ATP6V0A4, TMSB15A, PSMA7, ZNF616, LCLAT1, ZNHIT6, PDZK1, METTL17,
RCL1, KCNS3, SMC3, ASB9, TBC1D15, TGS1, ZNF614, UBA3, MBLAC2, ZNF836, ZNF225, SNIP1, FCER1A, STX6, ARHGEF5, SSB, PPIP5K2, LOC646127, PITPNB, ALDH8A1, FIBCD1, ATP6V1F, IDI2, ZCCHC10, ZBED5,
OR2T27, STX1B, AGPAT4-IT1, NBPF1, PLAGL2, WDR20, SETSIP, ZNF136, ZNF155, MYORG, KIF1C, RRN3P2, GPR173, UHRF2, GPRASP2, ZSCAN2, GALR2, PXDC1, SMCHD1, SEPTIN12, BMS1P12, CNTFR-AS1, TRIM24, POLR2H, ZNF586,
CD28, TMED1, LINC01120, NUDT21, NUDT16, MRGBP, OGN, SELENOK, ITIH2, ZNF561, DIP2B, H2BC5, ZNF792, FSCN3, SPATA19, DUS3L, MLH3, MAP4K4, LSM7, CBX7, PPTC7, CDC5L, SLC33A1, KIN, SLC25A52,
PFDN4, ELP1, NLRP1, SSC5D, SLC25A31, DNAJB6, ERI1, P2RY6, SACM1L, KLHL24, EYA3, PDP1, RPF2, GDPD3, SLC12A8, COMMD3, TOMM20P4, LOC100289143, PCDH18, PDCD10, LOC728024, TIMCCP1, POLK, PTEN, CDC42EP3,
TTC1, TFAP2E, CRIPTO, CFL2, ZNF99, CRACD, FBXW4P1, EIF4EBP2, ZNF781, TRIM64B, ZNF326, ZNF714, NETO2, PARL, CCT8L2, H3-4, OR4D11, H2BC7, MYH8, GTF3C3, PRRG2, C6orf62, LINGO4, TCF20, TRIT1,
DLX6-AS1, PARG, IFT88, NFYC, ZNF140, TBX6, RNF170, OR1A2, MTR, COX7A2L, CHIC2, SOCS5, C9orf152, H2BC15, YPEL5, TCP1, CERK, ZNF578, ZNF812P, PHF6, HTR1B, HNRNPA3P1, TET1, ZBTB41, BUD13,
RAB2A, ING4, NFU1, TMEM71, MGC27382, CAPN14, PCNP, PTPN11, MIR7-3HG, TMED4, STAT4, RPL34-DT, BCOR, ZNF708, DHX40, CHRNA5, ANXA13, LUM, H2AC4, STK35, SNRPC, SLC26A10P, RASA2, UBA2, WASL,
KRTAP12-2, HNRNPF, ZNF479, ST7, EHMT1, H2BC6, NPPA, DDX17, C1QTNF7, DEPDC7, MARCHF5, CAPN7, FMOD, LOC285074, ATP9B, P2RX7, PGBD3, RYK, DEK, MRPL44, LOC100133131, DCP1B, GMEB1, SON, GDI2,
FBXO28, RBM4, OR4F3, POLR3F, EGLN1, SPINK4, MIR9-2HG, RAD1, PAQR6, ZNF227, ZC3H11A, RAE1, LCK, NUP205, PCDH8, WDR19, TOP2B, UGT2B15, ZNF549, NR0B2, RIPPLY2, TSLIG2, ZNF449, ZNF571, RPH3AL,
RAD51AP2, OFD1, PPA1, HDX, KIF2A, CYP1B1, ABHD18, ZNF263, H2BC9, BAG5, MPHOSPH6, GBP1, ANP32A, TTTY6B, NOAZFP, RHOF, BCL7C, ISCU, DYNC1I2, MAPK6, CCDC77, LYVE1, ODF2L, RAI14, COASY,
H2AB2, WNK4, ZDHHC17, CWC27, MORF4, SLC25A21-AS1, TRIML2, SUZ12, RBL2, TJP3, MIA, PARP11, TIMM9, OR4F21, ZBTB2, P4HA3, SPRTN, VPS72, ZNF114, RAB2B, COL3A1, WBP2NL, POLR1H, KRTAP1-4, ZNF608,
LEAP2, PLGLB2, SRMS, FFAR2, ARMC1, AMZ2P1, TATDN1, PRPSAP2, BRI3, METTL25B, DYNC2I1, CASP8, ALDH1L2, KRTAP19-2, TSPEAR, PCDHGA2, MAD1L1, ZNF284, RSL24D1P11, OBI1, ACSF3, CNOT6, SLC6A3, THUMPD2, CLIC6,
CNOT4, PHKB, PIGC, SLC45A3, SLC67A2, TGFB3, CSTL1, TMEM198B, SP3, DCLRE1A, BAGE3, KIAA2013, H2BC17, IL36R, MORF4L2, ACCS, HAUS3, ZNF618, MUSK, BMP3, ZNF816, POLE3, HYAL2, ZNF501, PGA3,
UTS2R, ARHGAP28, SF3B1, FAM162B, FBXO21, GTF2A2, MSTO1, SMIM20, MTMR6, UCMA, SNX30, TSC22D2, NR2E3, EMC3, MAGEC3, DCP2, ZNF718, PLPP5, LY6E, ZKSCAN4, HOXB9, SLC22A6, DUSP1, CGGBP1, DXO,
TSSK6, TIPARP, CYP3A5, KLHDC2, SCNM1, VRK1, ATRNL1, VAMP5, NPM1P39, SEC24B, KDM5B, CCL14, PIK3CA, MAP4K5, RXRA, ALDH1A3, UBXN2B, LOC338620, MRPL32, HERPUD1, ZBTB14, SUMO1P1, RB1, URGCP, IQCF6,
F13A1, ZNF22-AS1, C22orf46P, RPP21, SH3PXD2A, ZNF253, ZNF322, LOC728175, PIGA, CLIC4, CAPN6, EYA1, GUSBP1, IL17B, DHX15, ZBTB42, ZNF638, FATE1, ZNF530, H2BC26, PTX4, MS4A15, CPNE3, VBP1, MRPL54,
ATP6V1G2, MS4A4A, ZNF726, LOC389199, LSM3, INO80D, TMEM31, PPM1A, TWIST1, SLC38A9, CLDN8, PCYT1B, TREML1, NDNF, FUT4, PSMG2, NDST2, FDX1, NGDN, MTG1, BTBD8, CROCC, ZNF738, SRPX2, MCPH1,
RPS23, RNF20, MDM2, RSL24D1, PGR, CD163, GTPBP8, ZNF57, LTV1, ARHGAP27, H2BC13, ZNF2, FAM47C, ZNF518A, TAF4B, RBP1, VAMP8, SUMO1, GTPBP10, PGAP1, MED31, ZNF22, NPM1, ASB7, C1S,
SERPIND1, MBTD1, ILF3-DT, PPHLN1, CDC27, ABCE1, CDYL, FBXW4, MAPK14, PPP4R2, H2AC7, MTREX, SRRM1, PDZRN3, GOLGA4, ZNF761, H2BC14, GNA13, DIS3L2, RAB5A, FAM89B, RBBP4P1, ALG10, CCAR1, LILRB5,
TYSND1, INAVA, PLA2G4A, TRPM7, GRIK2, WNT7A, VCAN, AGER, FGG, LINC00667, TRIM52, PCMTD2, LOC643387, NFRKB, RGS12, LOC643797, ATP5PO, YIPF4, STXBP2, GPN3, ANKRA2, ATF7IP, SH3BP5L, RAB13, ARHGAP11A,
C19orf53, MTFR1, GRIP2, TCF4, TRAK2, NEMF, TAS2R10, LOC100131294, ARMC5, UPF3B, TMEM131L, H1-1, HELT, DNMT3B, ZNF649, DDX20, CCDC15, RSRC2, SEC24A, LOC642929, ZNF175, TIAL1, LSM5, NXPH2, PDCL3P4,
ZNF595, GORAB, H2BC10, C7, RNF111, H2BC4, MARS2, ZNF177, FABP4, CHML, ACVR2B, ZNF678, ZNF85, ZNF585A, GPR150, CD70, SWT1, COL15A1, CPED1, WDR86-AS1, FAM24B, SMURF2, LOC400756, SPDL1, PRKDC,
SLC6A13, RBMXL1, ACTL8, APOL3, CBLL1, GCC1, MRPL16, ELOVL6, ZNF962P, ZNF56P, ANKRD20A12P, RPL13AP5, SNX8, DPT, LATS1, WDR55, REEP1, APOBR, PLGLB1, MINDY3, GUSBP2, ARK2N, CYGB, RNF2, TCEANC2,
ZNF599, TMEM33, PSMD6, NRIP3, CBX3, RPS6KB1, STUM, FBN1, QNG1, IRGC, HUWE1, ESF1, WHAMM, DAZAP1, SLC60A2, CACNG6, FAM204A, SPATA31J1, MYEF2, FBXO48, USP37, ZNF737, SEC62, ACTR8, IFT46,
SDHAF3, FRMD5, TEN1, WRAP53, FGFR1OP2, RBM7, NAA15, VSIG10L, RINT1, PRKAA1, PIK3C3, C1orf174, ADAT3, C16orf89, ASB14, ATG4D, SLC35B2, NANOGP1, TBX15, ST13P1, PSMD14, PRR35, TRIM44, XIST, PIGH,
INTS7, MS4A6E, TRIM23, PIP5K1A, ZNF669, NDFIP1, AP3M1, IFNA1, ZNF730, HBS1L, ZNF503-AS1, GAD1, GATA6, FGFR1, DLX1, UBE3A, KRABD1, COMMD2, P3H3, ADAM22, DLX6, HDAC3, DST, PDCD5, PPIL4,
SOCS3, TFF1, MEP1A, ANKRD20A7P, PPP4R3B, CAND1, EPSTI1, ZNF429, ZCCHC9, TMEM167A, CEP57, LOC441666, H2AC6, DENND5B, SH3RF1, QKI, ZNF540, DHX29

Gene list: SG in lateral temporal-occipital cortex
